# positive regulation of B cell receptor signaling pathway

Organism: Gallus gallus
Source: Gene Ontology annotations
Aspect: biological process
Evidence codes: IBA biological aspect of ancestor; IEA electronic annotation

Any process that activates or increases the frequency, rate or extent of signaling pathways initiated by the cross-linking of an antigen receptor on a B cell.

Genes annotated directly (1):
- STAP1 (signal transducing adaptor family member 1): involved in, IBA; IEA

Genes annotated directly: involved in, IEA (4):
- A0A3Q3ASC7
- FOXP1 (forkhead box P1)
- CD81 (CD81 molecule)
- PRKCH (protein kinase C eta)

Identifier: GO:0050861
Synonyms: positive regulation of B cell receptor signalling pathway; positive regulation of B lymphocyte receptor signaling pathway; positive regulation of B lymphocyte receptor signalling pathway; positive regulation of B-cell receptor signaling pathway; positive regulation of B-cell receptor signalling pathway; positive regulation of B-lymphocyte receptor signaling pathway
Parent terms: is a regulation of B cell receptor signaling pathway; is a positive regulation of antigen receptor-mediated signaling pathway
Regulates: positively regulates B cell receptor signaling pathway
